Organism: Bos taurus
Source: Gene Ontology annotations
Aspect: molecular function
Evidence codes: IBA biological aspect of ancestor; IEA electronic annotation; IPI physical interaction; ISS sequence or structural similarity

Genes annotated directly (2):
- SFRP1: enables, IPI with UniProtKB:Q61088 PMID:18156211; IPI with UniProtKB:Q61090 PMID:18156211
- WNT5A (Wnt family member 5A): enables, ISS; IBA; IEA

Genes annotated directly: enables, IBA (12):
DVL3 RNF215 RSPO3 WNT1 WNT10A WNT10B WNT11 WNT16 WNT6 WNT7A WNT8A WNT8B

Genes annotated directly: enables, IEA (9):
A0AAF6ZDH4, CTHRC1, DVL2, FZD7, LRP6, MAGI3, SDCBP, TMED2, ZNRF3

Genes annotated directly: enables, IBA; IEA (5):
DVL1, NDP, RNF43, WNT2, WNT4

GO term: frizzled binding
Binding to a frizzled (fz) receptor.
Identifier: GO:0005109
Synonyms: fz binding
Parent terms: is a G protein-coupled receptor binding
